ZNF394
Homo sapiens, miEAA, miRTarBase mature

microRNAs (119):
- hsa-miR-510-3p
- hsa-miR-3689c
- hsa-miR-6779-5p
- hsa-miR-323a-5p
- hsa-miR-6811-3p
- hsa-miR-4311
- hsa-miR-1257
- hsa-miR-550a-3-5p
- hsa-miR-4281
- hsa-miR-876-3p
- hsa-miR-6849-3p
- hsa-miR-6780a-5p
- hsa-miR-7978
- hsa-miR-3650
- hsa-miR-548c-3p
- hsa-miR-609
- hsa-miR-5693
- hsa-miR-296-3p
- hsa-miR-149-3p
- hsa-miR-1273h-5p
- hsa-miR-4509
- hsa-miR-1910-3p
- hsa-miR-512-5p
- hsa-miR-6785-5p
- hsa-miR-10a-5p
- hsa-miR-298
- hsa-miR-6804-5p
- hsa-miR-548q
- hsa-miR-1909-3p
- hsa-miR-320d
- hsa-miR-593-3p
- hsa-miR-6514-3p
- hsa-miR-6772-5p
- hsa-miR-6512-3p
- hsa-miR-3689a-3p
- hsa-miR-4452
- hsa-miR-302f
- hsa-miR-7851-3p
- hsa-miR-4456
- hsa-miR-6801-5p
- hsa-miR-4325
- hsa-miR-34a-3p
- hsa-miR-4768-3p
- hsa-miR-5571-5p
- hsa-miR-4645-5p
- hsa-miR-3689b-3p
- hsa-miR-4744
- hsa-miR-3679-3p
- hsa-miR-7106-5p
- hsa-miR-330-5p
- hsa-miR-10b-5p
- hsa-miR-4429
- hsa-miR-3192-5p
- hsa-miR-6720-5p
- hsa-miR-6895-5p
- hsa-miR-6511a-5p
- hsa-miR-214-5p
- hsa-miR-583
- hsa-miR-5589-5p
- hsa-miR-133a-3p
- hsa-miR-4433a-3p
- hsa-miR-3664-3p
- hsa-miR-320b
- hsa-miR-6501-3p
- hsa-miR-326
- hsa-miR-216a-3p
- hsa-miR-550a-5p
- hsa-miR-766-3p
- hsa-miR-339-5p
- hsa-miR-219b-3p
- hsa-miR-320e
- hsa-miR-6799-5p
- hsa-miR-4421
- hsa-miR-4694-5p
- hsa-miR-490-3p
- hsa-miR-6783-5p
- hsa-miR-2355-5p
- hsa-miR-4299
- hsa-miR-5699-3p
- hsa-miR-5582-5p
- hsa-miR-320a-3p
- hsa-miR-6895-3p
- hsa-miR-199b-5p
- hsa-miR-6715b-5p
- hsa-miR-550b-2-5p
- hsa-miR-3681-3p
- hsa-miR-6510-5p
- hsa-miR-4302
- hsa-miR-3119
- hsa-miR-4673
- hsa-miR-6867-5p
- hsa-miR-1283
- hsa-miR-4755-3p
- hsa-miR-4649-3p
- hsa-miR-6883-5p
- hsa-miR-1271-3p
- hsa-miR-4269
- hsa-miR-30b-3p
- hsa-miR-5197-5p
- hsa-miR-320c
- hsa-miR-4684-5p
- hsa-miR-128-3p
- hsa-miR-199a-5p
- hsa-miR-1827
- hsa-miR-510-5p
- hsa-miR-7703
- hsa-miR-6776-5p
- hsa-miR-1972
- hsa-miR-4446-5p
- hsa-miR-4455
- hsa-miR-6818-3p
- hsa-miR-4704-5p
- hsa-miR-4738-3p
- hsa-miR-6732-3p
- hsa-miR-3613-3p
- hsa-miR-1276
- hsa-miR-5690
- hsa-miR-4728-5p
- hsa-miR-6722-3p
